Gene list: regulation of apoptotic process (GO:0042981)
Species: Danio rerio
Database: FishEnrichr library GO Biological Process 2018
Set type: genes annotated to a Gene Ontology biological process

Genes (51):
- birc5b (baculoviral IAP repeat containing 5b)
- pawr (PRKC, apoptosis, WT1, regulator)
- LOC101883541 (serine/threonine-protein kinase pim-1)
- si:ch211-165a10
- kita (KIT proto-oncogene, receptor tyrosine kinase a)
- xrcc5 (X-ray repair complementing 5)
- dnaja3b (DnaJ heat shock protein family (Hsp40) member A3b)
- epha7 (eph receptor A7)
- ddt (D-dopachrome tautomerase)
- tuba1a (tubulin, alpha 1a)
- zgc:153631 (zgc:153631)
- phf8 (PHD finger protein 8)
- kitb (KIT proto-oncogene, receptor tyrosine kinase b)
- bcl2l1 (BCL2 like 1)
- cidec (cell death inducing DFFA like effector c)
- bnip3lb (BCL2 interacting protein 3 like b)
- tnfrsf1b (tumor necrosis factor receptor superfamily, member 1B)
- epha6 (eph receptor A6)
- phlda3 (pleckstrin homology-like domain, family A, member 3)
- zgc:153759 (zgc:153759)
- jak3 (Janus kinase 3 (a protein tyrosine kinase, leukocyte))
- ltk (leukocyte receptor tyrosine kinase)
- vipb (vasoactive intestinal peptide b)
- vip (vasoactive intestinal peptide)
- ek1 (eph-like kinase 1)
- gata1a (GATA binding protein 1a)
- pimr93 (Pim proto-oncogene, serine/threonine kinase, related 93)
- zgc:153993 (zgc:153993)
- LOC796099 (serine/threonine-protein kinase pim-1-like)
- si:dkey-93l1
- pimr92 (Pim proto-oncogene, serine/threonine kinase, related 92)
- cidea (cell death inducing DFFA like effector a)
- inhbab (inhibin subunit beta Ab)
- epha8 (eph receptor A8)
- pimr95 (Pim proto-oncogene, serine/threonine kinase, related 95)
- aamdc (adipogenesis associated, Mth938 domain containing)
- slc2a1a (solute carrier family 2 member 1a)
- cideb (cell death inducing DFFA like effector b)
- acd (ACD shelterin complex subunit and telomerase recruitment factor)
- bbc3 (BCL2 binding component 3)
- inhbaa (inhibin subunit beta Aa)
- tek (TEK tyrosine kinase, endothelial)
- akt2 (AKT serine/threonine kinase 2)
- ddb1 (damage specific DNA binding protein 1)
- foxo3a (forkhead box O3A)
- bag6l (BCL2 associated athanogene 6, like)
- birc5a (baculoviral IAP repeat containing 5a)
- epha3 (eph receptor A3)
- dnaja3a (DnaJ heat shock protein family (Hsp40) member A3a)
- chek2 (checkpoint kinase 2)
- rhoab (ras homolog gene family, member Ab)
